Organism: Arabidopsis thaliana
Source: Gene Ontology annotations
Aspect: cellular component
Evidence codes: TAS traceable author statement

Genes annotated directly (1):
- MOD1 (NAD(P)-binding Rossmann-fold superfamily protein): part of, TAS PMID:10715326

GO term: fatty acid synthase complex
A multienzyme complex that catalyses the synthesis of fatty acids from acetyl CoA.
Identifier: GO:0005835
Synonyms: cytosolic FAS complex; cytosolic fatty acid synthase complex; cytosolic type I FAS complex; cytosolic type I fatty acid synthase complex; FAS complex; fatty acid synthetase complex
Parent terms: is a intracellular protein-containing complex; is a catalytic complex
